Transcription factor: BACH2 (BACH transcriptional regulator 2)
Species: Homo sapiens
Database: TFLink, small- and large-scale evidence

Targets (2459):
AANAT, ABCA6, ABCB9, ABCC3, ABCD1, ABCE1, ABCF3, ABCG1, ABHD12, ABHD2, ABHD4, ABL1, ABL2, ABLIM1, ABT1, ACAD11, ACADVL, ACAP3, ACBD6, ACE, ACKR4, ACO2, ACOX1, ACOXL, ACP3,
ACTB, ACTR1A, ACVR1, ACVR2B, ACY3, ACYP2, ADAM15, ADAM28, ADAM8, ADAM9, ADAMTS6, ADAT2, ADCK2, ADCY7, ADGRB2, ADGRE3, ADGRG1, ADGRG5, ADHFE1, ADM, ADO, ADPGK, ADPRS, ADRM1, AFF1,
AFF4, AFG3L2, AFTPH, AGA, AGL, AGR2, AHCYL1, AHNAK, AIDA, AIFM2, AIM2, AJAP1, AK5, AKAP13, AKIRIN2, AKNA, AKR1B1, AKT1S1, ALDH1A2, ALDH3A2, ALDH4A1, ALDH5A1, ALDH6A1, ALDOA, ALG13,
ALG2, ALG3, ALG8, ALYREF, AMBP, AMPD2, AMPD3, AMPH, AMZ2, ANAPC10, ANAPC11, ANAPC15, ANAPC2, ANAPC7, ANG, ANGEL2, ANKLE2, ANKRD11, ANKRD13A, ANKRD17, ANKRD28, ANKRD33, ANKRD40, ANKS1A, ANO6,
ANP32E, ANTKMT, ANXA2, AOPEP, AP1B1, AP1G1, AP2B1, AP3M2, AP3S2, AP4B1, AP4E1, APBB1IP, APOBEC3A, APOBEC3B, APOBEC3H, APOBR, APOL2, APRT, APTX, ARAP1, ARAP3, ARF4, ARHGAP12, ARHGAP15, ARHGAP17,
ARHGAP24, ARHGAP25, ARHGAP44, ARHGAP45, ARHGDIB, ARHGEF2, ARHGEF3, ARHGEF7, ARID1B, ARID5B, ARL16, ARL2, ARL2-SNX15, ARL8B, ARMC5, ARMCX3, ARMH3, ARRB1, ARRDC1, ARRDC3, ARSB, ASAH1, ASAP1, ASAP2, ASB9,
ASCC1, ASCC2, ASH2L, ASPSCR1, ASXL3, ATAD2B, ATAD3A, ATAD5, ATF5, ATF6B, ATF7, ATF7-NPFF, ATF7IP, ATG101, ATG16L1, ATG4B, ATG4C, ATG5, ATMIN, ATP10D, ATP2A2, ATP2B1, ATP2B4, ATP2C1, ATP5MC2,
ATP6V0A1, ATP6V1E1, ATP6V1E2, ATP6V1G2, ATP6V1G2-DDX39B, ATP8A1, ATPAF1, ATXN1L, AUTS2, B3GALNT2, B3GNT7, B4GALNT1, B4GALT3, B4GALT5, B4GALT6, BABAM1, BACH1, BACH2, BAIAP2, BANF2, BANK1, BANP, BAP18, BATF2, BAZ2A,
BBIP1, BBX, BCAR3, BCAS2, BCKDHA, BCKDHB, BCL2, BCL2A1, BCL2L13, BCL3, BCL6, BCL9, BCL9L, BEND3, BEND6, BEST3, BET1, BET1L, BICD1, BICDL1, BIN1, BIRC2, BIRC3, BLK, BLMH,
BLNK, BLOC1S2, BLOC1S5, BLOC1S5-TXNDC5, BLOC1S6, BLZF1, BMF, BMP3, BMP7, BNIP1, BOD1, BOLA1, BPNT1, BPTF, BRCA1, BRD2, BRD4, BRD9, BRF1, BRF2, BRI3, BRINP2, BRMS1, BROX, BRSK1,
BRWD1, BSCL2, BSG, BTBD19, BTBD7, BTBD9, BTK, BTLA, BTN2A2, BTN3A2, BTRC, BUB1, C11orf71, C12orf57, C14orf93, C15orf62, C17orf100, C19orf12, C1GALT1, C1orf198, C1orf216, C1orf232, C22orf39, C2CD2L, C2CD4A,
C3AR1, C3orf70, C3orf86P, C4BPB, C4orf36, C5orf67, C6orf52, C8G, CABIN1, CACFD1, CACNA1D, CACNA2D3, CALR, CAMP, CAND1, CANX, CAPN10, CAPN14, CAPS2, CARD8, CASC3, CASP4, CASP8, CATIP, CATSPERE,
CATSPERG, CBFA2T3, CBR1, CBR3, CBX3, CBX6, CCDC102B, CCDC110, CCDC12, CCDC121, CCDC13, CCDC134, CCDC14, CCDC150, CCDC174, CCDC186, CCDC40, CCDC50, CCDC59, CCDC66, CCDC88A, CCDC90B, CCL3, CCL3L1, CCL4,
CCNA2, CCNB3, CCNC, CCNE2, CCNI, CCNL1, CCR1, CCR7, CCSER2, CCT4, CCT5, CCT6B, CD1C, CD1D, CD200R1L, CD248, CD274, CD28, CD36, CD37, CD44, CD53, CD58, CD63, CD68,
CD69, CD72, CD79A, CD80, CD81, CD84, CDC37, CDC42BPB, CDC42SE1, CDC42SE2, CDCA2, CDCA7, CDCA7L, CDIP1, CDK11B, CDK14, CDK19, CDK5RAP2, CDK7, CDKL1, CDKN1B, CDKN2C, CDON, CDV3, CEACAM21,
CEBPB, CEBPG, CELF2, CENPE, CENPP, CENPW, CEP128, CEP170, CEP192, CEP250, CEP70, CETN3, CFAP119, CFAP418, CFDP1, CFLAR, CHD1, CHD1L, CHERP, CHFR, CHIT1, CHMP3, CHMP7, CHN1, CHRNA6,
CHST2, CHSY1, CIAO3, CIBAR1, CIITA, CIRBP, CIROZ, CKAP2, CKLF, CKLF-CMTM1, CLASP1, CLCC1, CLCF1, CLCN3, CLCN7, CLDN15, CLEC19A, CLEC2D, CLEC7A, CLECL1, CLIC1, CLIP1, CLIP4, CLK1, CLMB,
CLN3, CLN8, CLPB, CLTC, CLTCL1, CNBD2, CNOT4, CNOT6L, CNOT7, CNTFR, CNTRL, COA1, COA6, COCH, COL16A1, COL19A1, COL9A2, COMMD1, COMMD10, COMMD6, COMMD7, COPE, COPS3, COPS4, COPS5,
COQ5, COQ8A, COQ8B, CORO1A, CORO1C, CORO2B, CORO7, COX20, CPA6, CPAP, CPEB2, CPEB4, CPED1, CPNE8, CPSF2, CRACDL, CRACR2B, CREB3L1, CREB5, CREBRF, CREBZF, CREG1, CRELD1, CREM, CRIM1,
CRIP3, CRK, CRLF2, CRLS1, CRTAP, CRTC3, CRYGS, CRYL1, CSE1L, CSF1R, CSH2, CSHL1, CSK, CSPP1, CSRNP3, CSRP1, CST7, CSTF2T, CTH, CTU2, CUEDC1, CUEDC2, CUL3, CWC25, CWC27,
CXCR3, CXCR5, CXXC1, CYB561, CYB5R1, CYB5R4, CYBA, CYBC1, CYP2R1, CYRIB, CYTH1, DAAM1, DAB2, DAP, DAP3, DARS2, DAXX, DBF4B, DCAF6, DCLRE1B, DCP1A, DDB2, DDHD1, DDR1, DDX10,
DDX18, DDX19A, DDX27, DDX42, DDX49, DDX59, DDX6, DEDD, DEDD2, DENND2A, DENND3, DENR, DESI1, DET1, DGAT2L6, DGCR6L, DGKA, DGKD, DGKG, DGKZ, DGLUCY, DHDDS, DHFR, DHFR2, DHX58,
DHX8, DICER1, DIPK1A, DIS3L, DLG1, DLG4, DLG5, DLL4, DMGDH, DNAAF3, DNAI1, DNAJB2, DNAJC14, DNAJC2, DNAJC25, DNAJC25-GNG10, DNASE1L3, DNHD1, DNMT1, DNPH1, DOC2A, DOCK10, DOCK4, DOHH, DOK1,
DONSON, DPAGT1, DPH3, DPYSL2, DRAXIN, DSE, DST, DTL, DUS2, DUSP1, DUSP10, DUSP16, DUSP22, DUSP6, DYNC1LI1, DYNLRB2, DYRK4, DZANK1, E2F6, EAPP, ECE1, ECE2, ECI2, ECPAS, EEA1,
EEF1A1, EEF1AKMT4, EEF1AKMT4-ECE2, EEIG1, EFCAB7, EFNA4, EFNA5, EGF, EGLN3, EGR2, EGR4, EHD1, EHD3, EHMT1, EHMT2, EIF1AY, EIF2B3, EIF3A, EIF3B, EIF4A1, EIF4E, EIF4E1B, EIF4ENIF1, EIF5, EIF5B,
EIF6, ELAPOR2, ELF1, ELL, ELMO1, ELOF1, ELOVL1, EMC4, EML3, EMP1, ENDOU, ENO1, ENO2, ENO3, ENTPD4, ENTREP1, EPB41, EPC1, EPHB4, EPM2AIP1, EPOR, EPS8L1, ERAP2, ERCC1, ERICH5,
ERICH6, ETFA, ETFBKMT, ETV2, ETV5, ETV6, EVI2B, EVL, EWSR1, EXOC7, EXOSC4, EXOSC5, EXT1, EZR, FAF1, FAM107B, FAM117A, FAM168B, FAM219A, FAM228B, FAM53C, FANCI, FAS, FAT2, FAU,
FBN1, FBRS, FBXL14, FBXL16, FBXL17, FBXL5, FBXO10, FBXO16, FBXO24, FBXO25, FBXO33, FBXO45, FBXW5, FBXW9, FCAMR, FCHSD2, FCMR, FCRL1, FCRL2, FCRL4, FCRLA, FCRLB, FCSK, FECH, FERMT3,
FERRY3, FGD3, FGD6, FGF11, FGF18, FGF9, FGFR1, FGL2, FHIP1B, FHIP2A, FJX1, FKBP2, FKBP3, FLCN, FLI1, FNDC3A, FNTB, FOS, FOSL2, FOXA1, FOXD1, FOXN3, FOXO3, FOXP1, FOXP4,
FPR1, FPR2, FRAT2, FRY, FSD2, FTL, FTSJ3, FYN, FZR1, G3BP1, G6PC3, GAB1, GABARAPL1, GADD45A, GAK, GALC, GALNT3, GAPDH, GAR1, GAREM1, GARS1, GAS7, GATA2, GATAD2A, GBA1,
GBP2, GCLM, GCNT3, GCSAM, GDF15, GDI2, GDPD5, GEMIN8, GFI1B, GFM1, GH1, GH2, GHITM, GID4, GIMAP8, GIN1, GINM1, GIPR, GIT2, GLA, GLB1L, GLIPR1, GLIPR1L2, GLRX, GLS,
GLS2, GLT8D1, GMFB, GNA12, GNAL, GNAS, GNB1L, GNB2, GNB5, GNG3, GNL1, GNPDA1, GOLGA7, GON4L, GORASP1, GOT2, GPAM, GPATCH2, GPATCH4, GPBP1, GPCPD1, GPER1, GPI, GPN1, GPNMB,
GPR107, GPR108, GPR132, GPR146, GPR148, GPR183, GPR35, GPR63, GPT2, GRAMD1B, GRHPR, GRID2IP, GRK4, GRK6, GSAP, GSK3B, GSR, GSTA4, GSTO1, GSTP1, GTF2A1, GTF2H1, GTPBP10, GTPBP4, GTSE1,
GTSF1L, GUCD1, GUF1, GUSB, GVQW3, GZF1, H1-1, H1-2, H1-3, H1-4, H1-5, H2AC11, H2AC12, H2AC14, H2AC20, H2AC21, H2AC25, H2AC4, H2AC6, H2AC7, H2AJ, H2BC11, H2BC12, H2BC13, H2BC14,
H2BC17, H2BC21, H2BC26, H2BC3, H2BC4, H2BC5, H3C1, H4C1, HACD3, HADHB, HAUS2, HAVCR2, HBEGF, HBP1, HBS1L, HDAC10, HDAC3, HDAC7, HDIP1, HEATR1, HEATR5A, HECTD1, HECTD4, HECW1, HECW2,
HELB, HELZ2, HEMGN, HEPH, HERPUD1, HEY1, HGSNAT, HINT1, HIRA, HIVEP3, HJURP, HJV, HLA-DMA, HLA-DMB, HLA-DPB1, HMBS, HMCES, HMGA1, HMGN4, HMGN5, HNRNPA2B1, HNRNPH2, HNRNPK, HOMER1, HOMER2,
HOMEZ, HOXA7, HOXB3, HPCAL1, HPS4, HPS6, HPX, HRK, HSD17B4, HSD17B6, HSDL2, HSF2BP, HSP90AB1, HSP90B1, HSPA13, HSPA9, HSPBP1, HSPE1, HSPE1-MOB4, HTATIP2, HTT, HUNK, HUWE1, HYAL2, HYAL3,
ICAM1, IDE, IDH1, IDH3B, IDS, IFI16, IFI30, IFIT2, IFNLR1, IFRD1, IFT74, IGF1R, IGF2BP2, IGF2BP3, IGKC, IGKV1D-8, IGKV1OR2-108, IGKV5-2, IGLJ1, IGLV11-55, IGLV3-10, IGLV3-16, IGLV3-25, IGLV3-27, IGLV6-57,
IGLV7-43, IGLV7-46, IGSF9B, IKBIP, IKBKE, IKBKG, IKZF2, IL12A, IL12RB1, IL15RA, IL16, IL18RAP, IL1A, IL1R1, IL1RAP, IL2, IL21R, IL2RA, IL4I1, IL6, IL6ST, IL7R, ILF2, INAFM1, ING4,
INHBB, INO80, INO80B, INO80B-WBP1, INPP5D, INPPL1, INSIG2, INTS6, INTS9, INTU, IPCEF1, IPMK, IPPK, IQCB1, IQCF1, IQCH, IQGAP2, IRAG2, IRF2BP2, IRF2BPL, IRF5, IRF8, ISCA1, ISG15, ISG20,
IST1, ITFG1, ITGA3, ITGA4, ITGAL, ITGAX, ITGB1, ITGB3, ITGB3BP, ITGB7, ITGB8, ITPKB, ITPKC, ITPR1, IVNS1ABP, JADE2, JAG1, JAKMIP2, JAML, JDP2, JKAMP, JMJD1C, JMY, JPT1, JSRP1,
KANK1, KATNAL1, KATNB1, KATNBL1, KBTBD2, KCMF1, KCNA2, KCNH7, KCNH8, KCNJ12, KCNK10, KCNK13, KCNK6, KCNMB4, KCNN3, KCNQ4, KCTD1, KCTD12, KCTD15, KCTD20, KCTD9, KDM2A, KDM2B, KDM3A, KDM6B,
KDSR, KEAP1, KHDC4, KHSRP, KIAA0319, KIAA1143, KIAA1958, KIF11, KIF15, KIF26A, KIF26B, KIR3DX1, KLC1, KLF10, KLF6, KLHDC4, KLHL12, KLHL14, KLHL21, KLHL32, KLHL35, KLHL6, KLHL7, KLRK1, KMO,
KMT2D, KMT2E, KMT5A, KNSTRN, KNTC1, KPNA1, KPNA2, KPNA4, KPNA6, KPNB1, KRTAP4-2, KRTAP5-11, KSR2, KTN1, L3HYPDH, LACC1, LAMC1, LANCL2, LAPTM4B, LARGE1, LARP1, LARP4, LARP4B, LASP1, LBR,
LCK, LCP1, LDHB, LDLRAD4, LDLRAP1, LEFTY2, LGALS8, LHX4, LIG4, LILRB4, LIMA1, LIMD1, LIME1, LIMS1, LIN54, LINC02694, LINC02898, LITAF, LLGL2, LMBR1, LMBRD2, LMNA, LMTK2, LNPEP, LOC645967,
LONRF1, LOXL2, LOXL3, LPGAT1, LPP, LPXN, LRCH1, LRCH4, LRIG1, LRP1, LRP11, LRP1B, LRP2, LRPPRC, LRRC26, LRRC32, LRRC34, LRRC36, LRRC37B, LRRC4, LRRC45, LRRC57, LRRC58, LRRC8B, LRRFIP2,
LRRK1, LRRK2, LRTOMT, LSM14A, LSR, LTBP3, LTBP4, LUC7L, LY86, LY9, LY96, LYN, LYSMD3, LYST, LZTFL1, MACC1, MACO1, MAD1L1, MAFG, MAK, MAL2, MALT1, MAN1A2, MANEAL, MAP1LC3B2,
MAP2K5, MAP2K6, MAP3K11, MAP3K8, MAP4K2, MAPK10, MAPK12, MAPK1IP1L, MAPK6, MAPKAPK3, MAPRE2, MARCHF1, MARCHF6, MARCHF8, MARVELD1, MAST2, MAT2A, MBIP, MBP, MCCC1, MCEE, MCM5, MCM9, MCMBP, MCPH1,
MCUB, MDC1, MDFIC, MDM2, MDS2, MED15, MED20, MED27, MED28, MED31, MED8, MED9, MEF2C, MEGF11, MEIS1, MELTF, MEMO1, MEPCE, MESD, METTL13, METTL25, METTL3, METTL9, MEX3B, MFAP3L,
MFSD11, MGAT4B, MGAT5, MGLL, MGME1, MGST3, MIA2, MIB1, MICAL2, MICAL3, MICU3, MIDN, MILR1, MIMS1, MIOS, MKKS, MKLN1, MLH1, MLKL, MLLT1, MME, MMP9, MMS19, MND1, MNS1,
MNT, MOB3A, MON1B, MOSPD3, MPC2, MPEG1, MPP7, MPZ, MRO, MROH8, MRPL1, MRPL17, MRPL32, MRPL46, MRPL47, MRPL49, MRPS11, MRPS21, MRPS22, MRPS23, MRTFA, MS4A1, MS4A14, MS4A5, MS4A7,
MSANTD3, MSH3, MSH6, MSMO1, MSR1, MSRB1, MT2A, MTAP, MTCL2, MTERF3, MTG1, MTHFD1L, MTHFD2L, MTIF3, MTMR2, MTMR4, MTREX, MTTP, MUC1, MX1, MXI1, MYB, MYBL1, MYEOV, MYG1,
MYH11, MYH9, MYL12A, MYL6B, MYO9B, NAA35, NAA38, NAA80, NABP1, NACC1, NADSYN1, NANOS3, NAP1L2, NAP1L4, NAT10, NBN, NBR1, NCBP2, NCBP2AS2, NCF2, NCKAP1L, NCKIPSD, NCLN, NCOA4, NCOR1,
NCR2, NDRG4, NDUFA6, NDUFAB1, NDUFAF4, NDUFAF6, NDUFAF8, NDUFB1, NDUFB5, NDUFB9, NDUFS2, NDUFS6, NDUFV1, NECAP1, NEDD4L, NEDD9, NEFH, NEIL3, NEK1, NEK6, NELFA, NELFE, NEURL1B, NEUROG2, NFAT5,
NFATC1, NFE2L1, NFE2L2, NFE2L3, NFIC, NFKBIA, NFKBIL1, NFKBIZ, NGLY1, NIBAN2, NINJ1, NINJ2, NIPAL3, NIT2, NKIRAS1, NKX1-2, NLRC3, NLRC5, NLRP1, NME7, NMI, NOCT, NOL11, NOL3, NOL8,
NOP14, NOP2, NPHP4, NPLOC4, NPPC, NQO1, NQO2, NR1I2, NR2C1, NR3C1, NR3C2, NR4A3, NR6A1, NRAS, NRDC, NRP2, NRROS, NSMAF, NSMCE3, NT5C2, NT5C3A, NT5DC1, NUB1, NUBPL, NUDCD2,
NUDT11, NUDT5, NUF2, NUGGC, NUMBL, NUP133, NUP210, NUP35, NUP37, NUP43, NUSAP1, NVL, NXF1, NXPE3, OAS1, OAT, ODR4, OGDH, OGFOD2, OGFRL1, OGT, OIP5, OPN3, OPN5, OR2AG2,
OR9A4, ORC1, ORC3, OSBPL10, OSBPL2, OSER1, OSGIN1, OST4, OSTF1, OTUD4, OTUD5, OTUD6B, OXNAD1, OXR1, OXSM, P2RX6, P2RY6, P4HTM, PA2G4, PABIR3, PACSIN1, PADI4, PAFAH1B1, PAGR1, PALLD,
PALM2AKAP2, PANO1, PAOX, PARN, PARP12, PARP14, PARP15, PARPBP, PARVB, PCDH12, PCDH9, PCDHGC3, PCED1B, PCGF5, PCMT1, PCNP, PCNX3, PCSK7, PCYOX1L, PCYT1A, PDCD1, PDCD1LG2, PDCL, PDE4A, PDGFA,
PDGFD, PDGFRB, PDK3, PDXK, PDZRN4, PEF1, PEMT, PER1, PEX3, PFDN4, PFKFB3, PFKM, PFN1, PGAP1, PGD, PGK1, PHC3, PHF11, PHF23, PHF5A, PHIP, PHKB, PHTF1, PHTF2, PI4KA,
PIAS2, PIGB, PIGX, PIK3CD, PIK3CG, PIK3R1, PIK3R5, PIKFYVE, PIM2, PIP4K2C, PIP5K1B, PIP5KL1, PIPOX, PIR, PISD, PITRM1, PIWIL2, PKD1L2, PKHD1L1, PKM, PLA2G6, PLA2R1, PLAA, PLCG2, PLCXD2,
PLD3, PLEK, PLEKHA2, PLEKHB2, PLEKHD1, PLEKHG1, PLEKHG5, PLEKHG7, PLEKHH3, PLEKHM1, PLGRKT, PLK1, PLK3, PLPP3, PLRG1, PLXDC1, PLXNC1, PLXND1, PMPCA, PMVK, PNKD, POC5, POLB, POLDIP3, POLE,
POLH, POLM, POLR1A, POLR1G, POLR2A, POLR3E, POLR3F, POMP, POP1, POP4, POT1, POU2AF1, POU2F1, POU6F1, POU6F2, PPCDC, PPIG, PPIP5K2, PPP1CB, PPP1R13L, PPP1R14B, PPP1R14C, PPP1R14D, PPP1R15A, PPP1R3E,
PPP2R2A, PPP2R3C, PPP2R5B, PPP2R5C, PPP3R1, PRDM1, PRDM10, PRDM15, PRDM2, PRDX1, PRDX5, PRELID1, PREP, PRH1, PRICKLE1, PRIM1, PRKAB1, PRKAB2, PRKAG2, PRKAR2B, PRKCB, PRKCI, PRKD2, PRKD3, PRMT1,
PRMT5, PRND, PRORP, PRPF19, PRPF38A, PRPF40B, PRPSAP1, PRR14, PRR3, PRR4, PRR5, PRR5-ARHGAP8, PRR5L, PRR7, PRSS2, PRXL2C, PSAP, PSD3, PSMA1, PSMA2, PSMA3, PSMA4, PSMA5, PSMA6, PSMA7,
PSMB1, PSMB4, PSMB5, PSMB6, PSMB7, PSMC1, PSMC2, PSMC3, PSMC5, PSMC6, PSMD1, PSMD11, PSMD12, PSMD14, PSMD3, PSMD4, PSMD5, PSMD7, PSMD9, PSME4, PTCH1, PTDSS1, PTGES3, PTK2, PTK7,
PTMA, PTOV1, PTP4A1, PTP4A2, PTPN12, PTPN18, PTPN23, PTPN6, PTPRG, PTTG1IP, PURB, PURG, PXT1, PYGB, PYGO2, PYHIN1, PYM1, QTMAN, R3HCC1, R3HCC1L, RAB30, RAB33B, RAB35, RAB39B, RAB40C,
RAB5IF, RABAC1, RABEP2, RABGAP1L, RABGGTB, RAC1, RAC3, RACGAP1, RACK1, RAD23B, RAD51AP1, RAD9A, RALA, RANBP2, RANGAP1, RAP1GAP2, RAP2B, RAPGEF1, RARS2, RASAL3, RASGEF1B, RASGRP2, RASSF2, RASSF6, RBBP5,
RBBP7, RBKS, RBM20, RBM25, RBM27, RBM28, RBM39, RBM47, RBM48, RBM4B, RBM7, RBPJ, RC3H1, RCBTB1, RCBTB2, RCSD1, RDH13, RECQL5, RELA, REM1, REPS1, RERE, RESF1, REV3L, REX1BD,
RFC1, RFESD, RFFL, RFTN1, RGS1, RGS2, RGS20, RGS3, RGS5, RGS9, RHBDD3, RHBDF1, RHBDF2, RHCE, RHEB, RHEX, RHOF, RHOG, RHOH, RHOQ, RIC1, RICTOR, RIDA, RIMKLA, RIOK2,
RIPOR1, RLIM, RMC1, RMI2, RMP64, RNASE4, RNASEH2B, RNASEK, RNASEK-C17orf49, RND1, RNF10, RNF11, RNF125, RNF145, RNF149, RNF157, RNF166, RNF187, RNF214, RNF40, RNMT, RNPEPL1, ROCK2, ROM1, RPAP3,
RPL13A, RPL27, RPL27A, RPL3, RPL35, RPLP0, RPN2, RPP14, RPRD1B, RPS19, RPS20, RPS26, RPS6KA1, RPS6KC1, RPS8, RPSA, RPUSD2, RRM1, RRM2, RRS1, RSAD2, RSPH6A, RSRC1, RTCA, RTF2,
RTL10, RTN4, RTN4RL2, RUBCN, RUBCNL, RUFY1, RUNX1, RWDD1, S100A2, S100Z, S1PR2, SACK1G, SAMD11, SAMD13, SAMSN1, SAP30BP, SARAF, SAT1, SATB1, SBNO1, SCAF11, SCAF4, SCAND1, SCFD2, SCIMP,
SCML4, SCRT1, SCRT2, SDE2, SDHAF3, SDK2, SDS, SEC14L1, SEC22C, SEC24A, SEC24B, SEC24C, SEC61B, SECISBP2, SECISBP2L, SEL1L3, SELENOK, SELPLG, SEM1, SEMA3F, SEMA3G, SEMA4B, SEMA4D, SEPTIN2, SEPTIN7,
SEPTIN9, SERP1, SET, SETD1A, SETD7, SETX, SEZ6, SF3B5, SF3B6, SFT2D3, SFXN5, SGK1, SGK3, SGMS1, SGTB, SH2B3, SH2D3C, SH2D6, SH2D7, SH3BP1, SH3BP5, SH3BP5L, SH3TC1, SHARPIN, SHBG,
SHC1, SHISA5, SHKBP1, SHLD1, SHLD2, SHOX2, SIAH2, SIKE1, SIX4, SKIC2, SKIDA1, SKIL, SKP1, SKP2, SLA, SLA2, SLC12A2, SLC12A6, SLC12A8, SLC15A3, SLC16A3, SLC16A6, SLC18B1, SLC1A1, SLC1A4,
SLC1A5, SLC20A2, SLC22A23, SLC25A15, SLC25A16, SLC25A22, SLC25A27, SLC25A36, SLC25A39, SLC25A40, SLC25A45, SLC26A1, SLC26A11, SLC26A4, SLC2A1, SLC2A5, SLC35E1, SLC35F2, SLC35H1, SLC36A4, SLC38A10, SLC38A6, SLC38A9, SLC39A8, SLC3A2,
SLC41A2, SLC45A4, SLC5A10, SLC6A6, SLC7A11, SLC7A7, SLCO2B1, SLCO3A1, SLFN13, SLMAP, SLTM, SLX4IP, SMAD1, SMAD7, SMAP2, SMARCA2, SMARCAD1, SMARCC1, SMARCD3, SMG7, SMIM14, SMIM20, SMIM22, SMIM36, SMIM9,
SMKR1, SNAP29, SNAPC5, SND1, SNRPD3, SNTA1, SNTG2, SNX10, SNX14, SNX24, SNX5, SNX8, SOAT1, SOCS3, SOCS7, SOD1, SORBS3, SORL1, SOS1, SP140, SPAG1, SPAG5, SPART, SPATA13, SPATA17,
SPATA2, SPATA24, SPATA4, SPECC1, SPHK1, SPINT1, SPNS2, SPPL2A, SPRED2, SPRTN, SPRY4, SPRYD4, SPSB2, SPTBN4, SPTY2D1, SQSTM1, SRC, SRD5A3, SREK1IP1, SRGAP1, SRGN, SRI, SRPK1, SRSF10, SRSF2,
SRXN1, SS18, SS18L1, SS18L2, SSNA1, SSUH2, ST3GAL1, ST3GAL4, ST3GAL6, ST6GAL1, STARD10, STAT1, STAT3, STAT4, STAT6, STIM1, STK16, STK17A, STK17B, STK40, STPG1, STRN4, STS, STX1A, STXBP1,
STXBP5L, STYK1, SUCLA2, SUFU, SULT1A1, SULT1A2, SUN1, SUPT3H, SUPT4H1, SVIL, SWAP70, SYK, SYMPK, SYNE2, SYNGR3, SYNRG, SYT17, SYTL1, SYTL3, SYVN1, SZT2, TAB2, TACC1, TACR2, TADA1,
TAF11, TAF12, TAF1D, TAF6L, TARBP1, TAS2R14, TATDN1, TATDN3, TBC1D1, TBC1D10A, TBC1D15, TBC1D16, TBC1D17, TBC1D19, TBC1D22A, TBC1D30, TBCD, TBK1, TBL1X, TBL1XR1, TBL1Y, TBP, TBX20, TBXAS1, TBXT,
TCEANC, TCF3, TCF4, TCF7, TCF7L2, TCP11L1, TCTN1, TDH, TDP1, TEC, TECPR2, TENT4A, TEPSIN, TET3, TEX19, TEX38, TFAP4, TFE3, TFEB, TFIP11, TG, TGFBR2, TGIF1, TGOLN2, THADA,
THAP12, THAP2, THAP4, THAP8, THAP9, THBS4, THEM6, THG1L, THOC1, TIGIT, TIMMDC1, TIPIN, TJP2, TK2, TKT, TLCD1, TLCD3A, TLK2, TLN2, TLNRD1, TLR1, TLR10, TLR4, TLR6, TM2D2,
TM4SF19, TM7SF3, TM9SF4, TMCC2, TMED4, TMED5, TMEFF2, TMEM102, TMEM116, TMEM117, TMEM123, TMEM129, TMEM130, TMEM131L, TMEM132B, TMEM140, TMEM154, TMEM156, TMEM18, TMEM209, TMEM218, TMEM221, TMEM243, TMEM245, TMEM248,
TMEM259, TMEM37, TMEM41B, TMEM59L, TMEM94, TMSB4X, TMT1A, TMT1B, TMUB2, TMX3, TNFAIP8, TNFRSF10A, TNFRSF17, TNFRSF21, TNFSF14, TNFSF18, TNFSF8, TNFSF9, TNIP1, TNIP2, TNK2, TNKS, TNPO1, TNRC18, TNRC6A,
TNRC6B, TNS3, TOMM34, TOMM40L, TOMM5, TOMM6, TOP1MT, TOR3A, TP53, TPCN2, TPGS1, TPM4, TPR, TPRG1, TPST1, TPT1, TRABD, TRAF4, TRAJ20, TRAJ21, TRAJ22, TRAJ4, TRAJ47, TRAJ5, TRAJ61,
TRAJ7, TRAJ9, TRAK1, TRANK1, TRAPPC14, TRAPPC2, TRAPPC2B, TRAV16, TRAV36DV7, TRAV4, TRBV27, TRBV29-1, TRERF1, TREX1, TRGV8, TRIB3, TRIM2, TRIM22, TRIM27, TRIM37, TRIM38, TRIM41, TRIM47, TRIM52, TRIM69,
TRIM8, TRIP10, TRIP6, TRMT1, TRMT10A, TRMT112, TRMT5, TRMT61B, TRPC1, TRPM7, TRPV2, TRPV3, TSC1, TSC22D1, TSC22D2, TSG101, TSLIG3B, TSLIG3C, TSPAN10, TSPAN13, TSPYL1, TTBK2, TTC1, TTC21A, TTC22,
TTC39A, TTC6, TTC9, TTI1, TTLL1, TUBA1B, TUBA1C, TUBA4A, TUBA4B, TUBB3, TUBB4A, TUBGCP3, TUT7, TVP23A, TWF1, TXLNB, TXN, TXNDC11, TXNDC9, TXNIP, TXNL1, TXNRD1, U2SURP, UBA5, UBA6,
UBAC2, UBALD2, UBAP2, UBC, UBE2A, UBE2D2, UBE2K, UBE2Q2, UBE2V1, UBE4A, UBLCP1, UBQLN1, UBQLN2, UBXN2A, UCHL1, UCHL3, UCKL1, UGT8, UHRF2, UIMC1, ULK2, ULK4, UMODL1, UNC45A, UNC5A,
UNC5B, UNC79, UNK, UNKL, UQCC4, UQCRC2, UROS, USO1, USP10, USP14, USP31, USP32, USP36, USP38, USP48, USP49, USP51, USP7, USP9X, UST, UTP25, VANGL2, VAV1, VCP, VCPKMT,
VDR, VEGFA, VEZT, VIM, VMP1, VNN1, VPS13C, VPS25, VPS35L, VWA5A, VWA5B2, VWA7, WBP4, WDFY4, WDR1, WDR19, WDR35, WDR36, WDR41, WDR44, WDR53, WDR5B, WDR74, WDR81, WEE1,
WIPF1, WNK2, WRAP53, WRN, XBP1, XPNPEP1, XPNPEP3, XPO5, XPO7, XPOT, XYLT1, YARS1, YBX3, YES1, YPEL2, YPEL5, YTHDF2, YWHAG, YY1AP1, ZBED5, ZBED6, ZBP1, ZBTB10, ZBTB18, ZBTB26,
ZBTB32, ZBTB35, ZBTB38, ZBTB4, ZBTB5, ZBTB7B, ZC2HC1C, ZC3H11A, ZC3H12D, ZC3H14, ZC3H3, ZC3HAV1, ZCCHC2, ZCCHC7, ZCCHC8, ZCWPW1, ZDHHC16, ZEB2, ZFAND2A, ZFAND5, ZFAT, ZFP36L1, ZFP91, ZFP91-CNTF, ZFYVE16,
ZFYVE26, ZHX2, ZMIZ1, ZMYND8, ZNF165, ZNF175, ZNF18, ZNF184, ZNF202, ZNF219, ZNF222, ZNF233, ZNF260, ZNF277, ZNF3, ZNF326, ZNF335, ZNF350, ZNF385B, ZNF425, ZNF426, ZNF43, ZNF460, ZNF484, ZNF516,
ZNF580, ZNF581, ZNF583, ZNF587B, ZNF589, ZNF592, ZNF593, ZNF613, ZNF621, ZNF622, ZNF655, ZNF667, ZNF699, ZNF700, ZNF706, ZNF732, ZNF740, ZNF770, ZNF771, ZNF786, ZNF804A, ZNF821, ZNF830, ZNF831, ZNF839,
ZNF92, ZNFX1, ZNRD2, ZPBP2, ZPR1, ZRSR2, ZSCAN2, ZSCAN31, ZSWIM7
